GO term: histone H3T11 kinase activity
Species: Gallus gallus
Database: Gene Ontology annotations
Description: Catalysis of the reaction: histone H3-threonine (position 11) + ATP = histone H3-phosphothreonine (position 11) + ADP. This reaction is the addition of a phosphate group to the threonine residue at position 11 of histone H3.
Identifier: GO:0035402
Synonyms: histone H3-T11 kinase activity; histone kinase activity (H3-T11 specific); histone threonine kinase activity (H3-T11 specific); histone-threonine kinase activity (H3-T11 specific)
Parent terms: is a protein serine/threonine kinase activity; is a histone H3 kinase activity
Aspect: molecular function
Evidence codes: IBA biological aspect of ancestor; IEA electronic annotation; ISS sequence or structural similarity

Genes annotated directly (2):
- CHEK1 (checkpoint kinase 1): enables, ISS; IBA
- PKN3 (protein kinase N3): enables, IEA
